GO term: sister chromatid biorientation
Species: Aspergillus nidulans FGSC A4
Database: Gene Ontology annotations
Description: The cell cycle process in which sister chromatids establish stable attachments to microtubules emanating from opposite spindle poles.
Identifier: GO:0031134
Synonyms: chromosome biorientation; sister kinetochore biorientation
Parent terms: is a attachment of spindle microtubules to kinetochore; part of sister chromatid segregation
Child terms with annotated genes: mitotic sister chromatid biorientation (9)
Aspect: biological process
Evidence codes: IEA electronic annotation; ISS sequence or structural similarity

Genes annotated directly (2):
- ANIA_09467 (protein phosphatase 2A regulatory subunit RTS1): involved in, IEA
- spc24: involved in, ISS

Further genes annotated to more specific terms (9):
ANIA_00143, ANIA_02686, ANIA_03710, ANIA_04612, ANIA_04961, ANIA_05815, ANIA_08719, ANIA_11344, ndc80
